Retinal Neovascularization
Homo sapiens, Harmonizome dataset DisGeNET Gene-Phenotype Associations

formation of new blood vessels originating from the retinal veins and extending along the inner (vitreal) surface of the retina (Mammalian Phenotype Ontology, MP_0008852)

Link: https://www.disgenet.org/browser/0/1/0/C0035320
Set type: phenotype
Association: gene-phenotype associations curated from genetic association studies
Measurement: genetic association by data aggregation from genome-wide association and other genetic association studies

Genes (12):
- BEST1 (bestrophin 1)
- CTH (cystathionine gamma-lyase)
- EPHA2 (EPH receptor A2)
- EPO (erythropoietin)
- FZD4 (frizzled class receptor 4)
- HGF (hepatocyte growth factor)
- IKBKG (inhibitor of nuclear factor kappa B kinase regulatory subunit gamma)
- LRP1 (LDL receptor related protein 1)
- LRP5 (LDL receptor related protein 5)
- NDP (norrin cystine knot growth factor NDP)
- NF1 (neurofibromin 1)
- VEGFA (vascular endothelial growth factor A)
